TG(18:3(9Z,12Z,15Z)/22:4(7Z,10Z,13Z,16Z)/18:3(9Z,12Z,15Z))
Homo sapiens, Harmonizome dataset HMDB Metabolites of Enzymes

Link: http://www.hmdb.ca/metabolites/HMDB55295
Set type: metabolite
Association: protein-metabolite associations by manual literature curation
Measurement: association by literature curation

Genes (34):
- DGAT2 (diacylglycerol O-acyltransferase 2)
- PLB1 (phospholipase B1)
- APOB (apolipoprotein B)
- CES1 (carboxylesterase 1)
- CD36 (CD36 molecule (CD36 blood group))
- MOGAT3 (monoacylglycerol O-acyltransferase 3)
- PNLIP (pancreatic lipase)
- LIPA (lipase A, lysosomal acid type)
- LIPC (lipase C, hepatic type)
- CPT2 (carnitine palmitoyltransferase 2)
- MOGAT2 (monoacylglycerol O-acyltransferase 2)
- PNPLA4 (patatin like domain 4, phospholipase and triacylglycerol lipase)
- MGLL (monoglyceride lipase)
- APOC3 (apolipoprotein C3)
- CEL (carboxyl ester lipase)
- PNLIPRP2 (pancreatic lipase related protein 2 (gene/pseudogene))
- LIPE (lipase E, hormone sensitive type)
- CPT1B (carnitine palmitoyltransferase 1B)
- SLC27A1 (solute carrier family 27 member 1)
- APOA1 (apolipoprotein A1)
- DGAT1 (diacylglycerol O-acyltransferase 1)
- PNLIPRP1 (pancreatic lipase related protein 1)
- MOGAT1 (monoacylglycerol O-acyltransferase 1)
- CETP (cholesteryl ester transfer protein)
- MTTP (microsomal triglyceride transfer protein)
- LPL (lipoprotein lipase)
- CPT1A (carnitine palmitoyltransferase 1A)
- LIPG (lipase G, endothelial type)
- APOE (apolipoprotein E)
- LIPF (lipase F, gastric type)
- P4HB (prolyl 4-hydroxylase subunit beta)
- APOA4 (apolipoprotein A4)
- PNPLA3 (patatin like domain 3, 1-acylglycerol-3-phosphate O-acyltransferase)
- APOA5 (apolipoprotein A5)
